Organism: Homo sapiens
Source: Probes & Drugs

Targets (8):
- ALOX5 (arachidonate 5-lipoxygenase): cellular pActivity 4.7
- BCHE (butyrylcholinesterase): biochemical pActivity 4.38
- CYP3A4 (cytochrome P450 family 3 subfamily A member 4): biochemical pActivity 5.42
- NFKB1 (nuclear factor kappa B subunit 1): cellular pActivity 4.54
- NFKB2 (nuclear factor kappa B subunit 2): cellular pActivity 4.54
- PTGS1 (prostaglandin-endoperoxide synthase 1): cellular pActivity 4.7
- PTGS2 (prostaglandin-endoperoxide synthase 2): cellular pActivity 4.7
- RELA (RELA proto-oncogene, NF-kB subunit): cellular pActivity 4.54

Compound: PD158954
